# COL25A1-DT

Organism: Homo sapiens
Source: Enrichr library lncHUB lncRNA Co-Expression
Set type: genes whose expression correlates most with the named gene across public RNA-seq samples
Resource: https://amp.pharm.mssm.edu/lnchub/

Genes (100):
BBS5, RILPL1, ZNF471, DPY19L3, ZNF596, ZNF853, ARHGAP31, PWWP3A, SALL2, PRTG, CSRNP3, ZNF84, KAT2B, MEGF8, VPS39, MPDZ, USP22, DYNC1LI2, TLCD5, RFTN2, PLEKHH1, ZKSCAN7, FMNL2, POU6F1, HFM1,
NRG3, ABI2, NXF2, ZMAT1, KLHDC1, ARNT2, PIP4K2B, DNAJC18, SGSM2, MMP16, ZNF512, ZNF114, TRO, ZFP2, IL17RD, PKNOX2, NXF5, FAM168B, MPRIP, FAM168A, MATR3, PYGO1, C12orf76, CXXC4, ARMCX4,
SPAG9, EFR3B, SASH1, TCP11X2, TRIL, WDR35, FAM218A, CHST10, MTX3, ZDHHC17, USP51, ZNF660, ZNF862, ZSCAN26, EPC2, ZKSCAN2, ZNF843, CRTC1, ZNF778, WDR19, ZSCAN30, ADGRA3, COL25A1, BAAT, RCBTB2,
ASB1, ZNF594, ID4, POMT2, NUDT3, FAT3, NXF2B, DNAAF9, LRRC27, CLCN6, KIDINS220, ZNF608, PRSS35, SMAD9, UNC119B, ADD1, IFT81, CNTN3, PNMA8A, PRSS38, WASF3, USP11, RNF146, PTPRA, PLCG1
